Organism: Mus musculus
Source: Mouse Genome Informatics, Mammalian Phenotype annotations of single-gene genotypes

Genes whose perturbation gives this phenotype (133):
- 1700030J22Rik (RIKEN cDNA 1700030J22 gene): 1700030J22Rik<em1(IMPC)J>/1700030J22Rik<em1(IMPC)J>
- Afap1l2 (actin filament associated protein 1-like 2): Afap1l2<tm1b(KOMP)Wtsi>/Afap1l2<tm1b(KOMP)Wtsi>
- Agpat1 (1-acylglycerol-3-phosphate O-acyltransferase 1): Agpat1<tm1.1(KOMP)Vlcg>/Agpat1<+>
- Ak4 (adenylate kinase 4): Ak4<em1(IMPC)Kmpc>/Ak4<em1(IMPC)Kmpc>
- Anapc7 (anaphase promoting complex subunit 7): Anapc7<em1(IMPC)J>/Anapc7<em1(IMPC)J>
- Ank2 (ankyrin 2, brain): Ank2<em1Melr>/Ank2<em1Melr> PMID:37182735
- Arl5a (ADP-ribosylation factor-like 5A): Arl5a<em1(IMPC)J>/Arl5a<em1(IMPC)J>
- Arv1 (ARV1 homolog, fatty acid homeostasis modulator): Arv1<em1(IMPC)J>/Arv1<em1(IMPC)J>
- Asap1 (ArfGAP with SH3 domain, ankyrin repeat and PH domain1): Asap1<em1(IMPC)Wtsi>/Asap1<em1(IMPC)Wtsi>
- Atp2b3 (ATPase, Ca++ transporting, plasma membrane 3): Atp2b3<em1(IMPC)J>/Atp2b3<em1(IMPC)J>
- Atp8b1 (ATPase, class I, type 8B, member 1): Atp8b1<em1(IMPC)Tcp>/Atp8b1<em1(IMPC)Tcp>
- Brd3 (bromodomain containing 3): Brd3<em1(IMPC)J>/Brd3<em1(IMPC)J>
- Brinp2 (bone morphogenic protein/retinoic acid inducible neural-specific 2): Brinp2<em1(IMPC)Wtsi>/Brinp2<em1(IMPC)Wtsi>
- Btnl4 (butyrophilin-like 4): Btnl4<em1(IMPC)Tcp>/Btnl4<em1(IMPC)Tcp>
- Cacna1d (calcium channel, voltage-dependent, L type, alpha 1D subunit): Cacna1d<tm1Jst>/Cacna1d<tm1Jst> PMID:10929716
- Calm1 (calmodulin 1): Calm1<em1Allg>/Calm1<+> PMID:37589122
- Calm2 (calmodulin 2): Calm2<em1Allg>/Calm2<+> PMID:37589122
- Cap2 (cyclase associated actin cytoskeleton regulatory protein 2): Cap2<tm1b(EUCOMM)Wtsi>/Cap2<+>
- Ccdc28a (coiled-coil domain containing 28A): Ccdc28a<tm3b(EUCOMM)Wtsi>/Ccdc28a<tm3b(EUCOMM)Wtsi>
- Ccr6 (C-C motif chemokine receptor 6): Ccr6<tm1.1(KOMP)Vlcg>/Ccr6<tm1.1(KOMP)Vlcg>
- Cd46 (CD46 antigen, complement regulatory protein): Cd46<em1(IMPC)H>/Cd46<em1(IMPC)H>
- Chmp2b (charged multivesicular body protein 2B): Chmp2b<em1(IMPC)Mbp>/Chmp2b<+>
- Cox7a2l (cytochrome c oxidase subunit 7A2 like): Cox7a2l<em1(IMPC)J>/Cox7a2l<em1(IMPC)J>
- Cpa5 (carboxypeptidase A5): Cpa5<em1(IMPC)J>/Cpa5<em1(IMPC)J>
- Ctps2 (cytidine 5'-triphosphate synthase 2): Ctps2<em3(IMPC)H>/Y
- Cyp27a1 (cytochrome P450, family 27, subfamily a, polypeptide 1): Cyp27a1<tm1.1(KOMP)Vlcg>/Cyp27a1<tm1.1(KOMP)Vlcg>
- Dcps (decapping enzyme, scavenger): Dcps<tm1b(EUCOMM)Hmgu>/Dcps<+>
- Dennd5b (DENN domain containing 5B): Dennd5b<em1(IMPC)Tcp>/Dennd5b<em1(IMPC)Tcp>
- Dgkb (diacylglycerol kinase, beta): Dgkb<em1(IMPC)J>/Dgkb<em1(IMPC)J>
- Dmp1 (dentin matrix protein 1): Dmp1<tm1.1(KOMP)Vlcg>/Dmp1<tm1.1(KOMP)Vlcg>
- Dpp8 (dipeptidylpeptidase 8): Dpp8<em1(IMPC)J>/Dpp8<em1(IMPC)J>
- Dsp (desmoplakin): Dsp<rul>/Dsp<rul> PMID:25659760
- Efhb (EF hand domain family, member B): Efhb<em1(IMPC)J>/Efhb<em1(IMPC)J>
- Egfr (epidermal growth factor receptor): Egfr<wa2>/Egfr<wa2> PMID:10700187
- Ehhadh (enoyl-Coenzyme A, hydratase/3-hydroxyacyl Coenzyme A dehydrogenase): Ehhadh<tm1b(KOMP)Wtsi>/Ehhadh<tm1b(KOMP)Wtsi>
- Eif3k (eukaryotic translation initiation factor 3, subunit K): Eif3k<em1(IMPC)Hmgu>/Eif3k<+>
- Eif4b (eukaryotic translation initiation factor 4B): Eif4b<em1(IMPC)J>/Eif4b<+>
- Enpp1 (ectonucleotide pyrophosphatase/phosphodiesterase 1): Enpp1<em1(IMPC)Ccpcz>/Enpp1<em1(IMPC)Ccpcz>
- Fkbp4 (FK506 binding protein 4): Fkbp4<em1(IMPC)Mbp>/Fkbp4<em1(IMPC)Mbp>
- Gabra2 (gamma-aminobutyric acid type A receptor subunit alpha 2): Gabra2<em1(IMPC)H>/Gabra2<em1(IMPC)H>
- Gabre (gamma-aminobutyric acid (GABA) A receptor, subunit epsilon): Gabre<em1(IMPC)H>/Y
- Gatm (glycine amidinotransferase (L-arginine:glycine amidinotransferase)): Gatm<tm1b(KOMP)Wtsi>/Gatm<tm1b(KOMP)Wtsi>
- Gbp2 (guanylate binding protein 2): Gbp2<tm1b(KOMP)Wtsi>/Gbp2<tm1b(KOMP)Wtsi>
- Gla (galactosidase, alpha): Gla<tm1Kul>/Y PMID:22574107
- Golt1b (golgi transport 1B): Golt1b<tm1b(EUCOMM)Wtsi>/Golt1b<tm1b(EUCOMM)Wtsi>
- Got1 (glutamic-oxaloacetic transaminase 1, soluble): Got1<tm1b(EUCOMM)Hmgu>/Got1<+>
- Hcn1 (hyperpolarization activated cyclic nucleotide gated potassium channel 1): Hcn1<em1(IMPC)H>/Hcn1<em1(IMPC)H>
- Hcrt (hypocretin): Hcrt<tm1.1(KOMP)Vlcg>/Hcrt<tm1.1(KOMP)Vlcg>
- Hipk3 (homeodomain interacting protein kinase 3): Hipk3<tm1b(EUCOMM)Hmgu>/Hipk3<tm1b(EUCOMM)Hmgu>
- Il18r1 (interleukin 18 receptor 1): Il18r1<em1(IMPC)Mbp>/Il18r1<em1(IMPC)Mbp>
- Il33 (interleukin 33): Il33<tm1.1(KOMP)Vlcg>/Il33<tm1.1(KOMP)Vlcg>
- Impact (impact, RWD domain protein): Impact<em1(IMPC)Ccpcz>/Impact<em1(IMPC)Ccpcz>
- Irgq (immunity-related GTPase family, Q): Irgq<em1(IMPC)J>/Irgq<em1(IMPC)J>
- Kcna7 (potassium voltage-gated channel, shaker-related subfamily, member 7): Kcna7<em1(IMPC)J>/Kcna7<em1(IMPC)J>
- Kl (klotho): Kl<kl>/Kl<kl> PMID:15037532
- Lamtor3 (late endosomal/lysosomal adaptor, MAPK and MTOR activator 3): Lamtor3<em1(IMPC)Hmgu>/Lamtor3<+>
- Lcorl (ligand dependent nuclear receptor corepressor-like): Lcorl<em1(IMPC)J>/Lcorl<em1(IMPC)J>
- Lmna (lamin A): Lmna<Gt(S7-1F1)Sor>/Lmna<Gt(S7-1F1)Sor> PMID:21818413
- Lmtk2 (lemur tyrosine kinase 2): Lmtk2<em1(IMPC)Mbp>/Lmtk2<em1(IMPC)Mbp>
- Lsm1 (LSM1 homolog, mRNA degradation associated): Lsm1<tm1b(EUCOMM)Hmgu>/Lsm1<tm1b(EUCOMM)Hmgu>
- Maged1 (MAGE family member D1): Maged1<em1(IMPC)Mbp>/Maged1<em1(IMPC)Mbp>
- Masp1 (MBL associated serine protease 1): Masp1<tm1.1(KOMP)Vlcg>/Masp1<tm1.1(KOMP)Vlcg>
- Mindy2 (MINDY lysine 48 deubiquitinase 2): Mindy2<em1(IMPC)H>/Mindy2<em1(IMPC)H>
- Mmaa (methylmalonic aciduria (cobalamin deficiency) type A): Mmaa<em1(IMPC)J>/Mmaa<em1(IMPC)J>
- Mmab (methylmalonic aciduria (cobalamin deficiency) cblB type homolog (human)): Mmab<em1(IMPC)Hmgu>/Mmab<+>
- Mmp13 (matrix metallopeptidase 13): Mmp13<em1(IMPC)Ccpcz>/Mmp13<em1(IMPC)Ccpcz>
- Myo6 (myosin VI): Myo6<em1(IMPC)Tcp>/Myo6<em1(IMPC)Tcp>
- Nadsyn1 (NAD synthetase 1): Nadsyn1<tm1b(KOMP)Wtsi>/Nadsyn1<tm1b(KOMP)Wtsi>
- Nav1 (neuron navigator 1): Nav1<em1(IMPC)Mbp>/Nav1<em1(IMPC)Mbp>
- Ndrg1 (N-myc downstream regulated gene 1): Ndrg1<tm2b(KOMP)Wtsi>/Ndrg1<tm2b(KOMP)Wtsi>
- Ndufa6 (NADH:ubiquinone oxidoreductase subunit A6): Ndufa6<em1(IMPC)Bay>/Ndufa6<+>
- Ndufa7 (NADH:ubiquinone oxidoreductase subunit A7): Ndufa7<em1(IMPC)Bay>/Ndufa7<em1(IMPC)Bay>
- Ndufa8 (NADH:ubiquinone oxidoreductase subunit A8): Ndufa8<tm1b(EUCOMM)Hmgu>/Ndufa8<+>
- Obp2b (odorant binding protein 2B): Obp2b<em1(IMPC)Kmpc>/Obp2b<em1(IMPC)Kmpc>
- Ogn (osteoglycin): Ogn<tm1b(KOMP)Wtsi>/Ogn<tm1b(KOMP)Wtsi>
- P3h1 (prolyl 3-hydroxylase 1): P3h1<tm1b(EUCOMM)Wtsi>/P3h1<tm1b(EUCOMM)Wtsi>
- P4ha3 (procollagen-proline, 2-oxoglutarate 4-dioxygenase (proline 4-hydroxylase), alpha polypeptide III): P4ha3<em1(IMPC)J>/P4ha3<em1(IMPC)J>
- Pcm1 (pericentriolar material 1): Pcm1<em1(IMPC)Tcp>/Pcm1<em1(IMPC)Tcp>
- Pepd (peptidase D): Pepd<tm1b(KOMP)Wtsi>/Pepd<tm1b(KOMP)Wtsi>
- Pla2g10 (phospholipase A2, group X): Pla2g10<tm1b(EUCOMM)Hmgu>/Pla2g10<tm1b(EUCOMM)Hmgu>
- Pla2g5 (phospholipase A2, group V): Pla2g5<em1(IMPC)Ccpcz>/Pla2g5<em1(IMPC)Ccpcz>
- Psors1c2 (psoriasis susceptibility 1 candidate 2 (human)): Psors1c2<em1(IMPC)Hmgu>/Psors1c2<+>
- Ptpn18 (protein tyrosine phosphatase, non-receptor type 18): Ptpn18<em1(IMPC)J>/Ptpn18<em1(IMPC)J>
- Pygm (muscle glycogen phosphorylase): Pygm<em1(IMPC)J>/Pygm<em1(IMPC)J>
- Rab3gap2 (RAB3 GTPase activating protein subunit 2): Rab3gap2<tm1b(KOMP)Wtsi>/Rab3gap2<tm1b(KOMP)Wtsi>
- Rfc5 (replication factor C (activator 1) 5): Rfc5<em1(IMPC)J>/Rfc5<+>
- Rnd2 (Rho family GTPase 2): Rnd2<em1(IMPC)Mbp>/Rnd2<em1(IMPC)Mbp>
- Rnf166 (ring finger protein 166): Rnf166<em1(IMPC)J>/Rnf166<em1(IMPC)J>
- Scarb1 (scavenger receptor class B, member 1): Scarb1<tm1b(EUCOMM)Wtsi>/Scarb1<+>
- Scarb2 (scavenger receptor class B, member 2): Scarb2<em2(IMPC)Tcp>/Scarb2<em2(IMPC)Tcp>
- Scoc (short coiled-coil protein): Scoc<em1(IMPC)J>/Scoc<+>
- Selenot (selenoprotein T): Selenot<em1(IMPC)Mbp>/Selenot<em1(IMPC)Mbp>
- Sfswap (splicing factor SWAP): Sfswap<em1(IMPC)J>/Sfswap<+>
- Siral2 (SIR2 antiphage like 2): Fam118a<em1(IMPC)J>/Fam118a<em1(IMPC)J>
- Six1 (sine oculis-related homeobox 1): Six1<em1(IMPC)Mbp>/Six1<+>
- Slc29a1 (solute carrier family 29 (nucleoside transporters), member 1): Slc29a1<tm2b(NCOM)Mfgc>/Slc29a1<tm2b(NCOM)Mfgc>
- Slc29a3 (solute carrier family 29 (nucleoside transporters), member 3): Slc29a3<em1(IMPC)Mbp>/Slc29a3<em1(IMPC)Mbp>
- Slc6a6 (solute carrier family 6 (neurotransmitter transporter, taurine), member 6): Slc6a6<em1(IMPC)Mbp>/Slc6a6<em1(IMPC)Mbp>
- Slfn1 (schlafen 1): Slfn1<tm1.1(KOMP)Vlcg>/Slfn1<tm1.1(KOMP)Vlcg>
- Smad7 (SMAD family member 7): Smad7<tm1.1Shou>/Smad7<tm1.1Shou> PMID:18952608
- Smarcc2 (SWI/SNF related BAF chromatin remodeling complex subunit C2): Smarcc2<em1(IMPC)J>/Smarcc2<+>
- Smo (smoothened, frizzled class receptor): Smo<tm1b(KOMP)Wtsi>/Smo<+>
- Smpdl3a (sphingomyelin phosphodiesterase, acid-like 3A): Smpdl3a<em1(IMPC)Tcp>/Smpdl3a<em1(IMPC)Tcp>
- Spa17 (sperm autoantigenic protein 17): Spa17<em1(IMPC)J>/Spa17<em1(IMPC)J>
- Spg11 (SPG11, spatacsin vesicle trafficking associated): Spg11<em1(IMPC)J>/Spg11<em1(IMPC)J>
- Spock1 (sparc/osteonectin, cwcv and kazal-like domains proteoglycan 1): Spock1<em1(IMPC)H>/Spock1<em1(IMPC)H>
- Sppl3 (signal peptide peptidase 3): Sppl3<em1(IMPC)Bay>/Sppl3<+>
- Spty2d1 (SPT2 chromatin protein domain containing 1): Spty2d1<em1(IMPC)J>/Spty2d1<+>
- Tat (tyrosine aminotransferase): Tat<em1(IMPC)J>/Tat<em1(IMPC)J>
- Tbcc (tubulin-specific chaperone C): Tbcc<em1(IMPC)J>/Tbcc<+>
- Tex2 (testis expressed gene 2): Tex2<em1(IMPC)J>/Tex2<em1(IMPC)J>
- Tex21 (testis expressed gene 21): Tex21<em1(IMPC)J>/Tex21<em1(IMPC)J>
- Tfap4 (transcription factor AP4): Tfap4<tm1.1(KOMP)Vlcg>/Tfap4<tm1.1(KOMP)Vlcg>
- Tg (thyroglobulin): Tg<em1(IMPC)J>/Tg<em1(IMPC)J>
- Tmem203 (transmembrane protein 203): Tmem203<em1(IMPC)H>/Tmem203<em1(IMPC)H>
- Tmem60 (transmembrane protein 60): Tmem60<em1(IMPC)Ccpcz>/Tmem60<em1(IMPC)Ccpcz>
- Tnfrsf17 (tumor necrosis factor receptor superfamily, member 17): Tnfrsf17<tm1.1(KOMP)Vlcg>/Tnfrsf17<tm1.1(KOMP)Vlcg>
- Topors (topoisomerase I binding, arginine/serine-rich): Topors<em1(IMPC)J>/Topors<em1(IMPC)J>
- Tor1a (torsin family 1, member A (torsin A)): Tor1a<em1(IMPC)H>/Tor1a<+>
- Tox (thymocyte selection-associated high mobility group box): Tox<tm1b(KOMP)Wtsi>/Tox<tm1b(KOMP)Wtsi>
- Trim55 (tripartite motif-containing 55): Trim55<tm2b(EUCOMM)Hmgu>/Trim55<tm2b(EUCOMM)Hmgu>
- Trip13 (thyroid hormone receptor interactor 13): Trip13<tm1.1(KOMP)Vlcg>/Trip13<tm1.1(KOMP)Vlcg>
- Try10 (trypsin 10): Try10<em1(IMPC)J>/Try10<em1(IMPC)J>
- Ubap2l (ubiquitin-associated protein 2-like): Ubap2l<em1(IMPC)Bay>/Ubap2l<+>
- Ubl7 (ubiquitin-like 7 (bone marrow stromal cell-derived)): Ubl7<em1(IMPC)Tcp>/Ubl7<em1(IMPC)Tcp>
- Uhrf2 (ubiquitin-like, containing PHD and RING finger domains 2): Uhrf2<tm1b(EUCOMM)Wtsi>/Uhrf2<tm1b(EUCOMM)Wtsi>
- Unc45a (unc-45 myosin chaperone A): Unc45a<tm1b(EUCOMM)Hmgu>/Unc45a<+>
- Vgf (VGF nerve growth factor inducible): Vgf<em1(IMPC)H>/Vgf<em1(IMPC)H>
- Wbp1l (WW domain binding protein 1 like): Wbp1l<tm2b(EUCOMM)Hmgu>/Wbp1l<tm2b(EUCOMM)Hmgu>
- Zbed6 (zinc finger, BED type containing 6): Zbed6<em1(IMPC)J>/Zbed6<em1(IMPC)J>
- Zdhhc22 (zinc finger, DHHC-type containing 22): Zdhhc22<em1(IMPC)J>/Zdhhc22<em1(IMPC)J>
- Zfp280d (zinc finger protein 280D): Zfp280d<em1(IMPC)Hmgu>/Zfp280d<em1(IMPC)Hmgu>
- Zfp541 (zinc finger protein 541): Zfp541<em1(IMPC)J>/Zfp541<em1(IMPC)J>

Phenotype: prolonged RR interval
increase in the length of the interval between an R wave and the next R wave; the RR interval is the inverse of the heart rate
Identifier: MP:0010506
Synonyms: increased RR interval; widened RR interval
Parent terms: is a decreased heart rate; is a abnormal RR interval
